Organism: Candida parapsilosis CDC317
Source: Gene Ontology annotations
Aspect: biological process
Evidence codes: IEA electronic annotation

Genes annotated directly (2):
- CPAR2_211870 (AMP deaminase): acts upstream of or within, IEA
- AAH1 (adenine deaminase): acts upstream of or within, IEA

Further genes annotated to more specific terms (7):
ADE5,7 ADE13 ADE6 APT1 ADE2 ADE17 ADE12

GO term: purine ribonucleoside monophosphate biosynthetic process
The chemical reactions and pathways resulting in the formation of purine ribonucleoside monophosphate, a compound consisting of a purine base linked to a ribose sugar esterified with phosphate on the sugar.
Identifier: GO:0009168
Synonyms: purine ribonucleoside monophosphate anabolism; purine ribonucleoside monophosphate biosynthesis; purine ribonucleoside monophosphate formation; purine ribonucleoside monophosphate synthesis
Parent terms: is a purine nucleoside monophosphate biosynthetic process; is a ribonucleoside monophosphate biosynthetic process; is a purine ribonucleoside monophosphate metabolic process
Child terms with annotated genes: AMP biosynthetic process (3); IMP biosynthetic process (5)
